Organism: Gallus gallus
Source: Gene Ontology annotations
Aspect: biological process
Evidence codes: IBA biological aspect of ancestor; IEA electronic annotation

Genes annotated directly (1):
- GLYR1 (glyoxylate reductase 1 homolog): involved in, IBA; IEA

Genes annotated directly: involved in, IEA (9):
BRD2, BRD3, CDK9, HIRA, IWS1, SART3, SSRP1, SUPT4H1, SUPT6H

GO term: transcription elongation-coupled chromatin remodeling
A chromatin remodeling process that reestablishes the chromatin structure following the passage of RNA polymerase II during transcription elongation, thus preventing cryptic transcription initiation.
Identifier: GO:0140673
Synonyms: co-transcriptional chromatin reassembly; euchromatin maintenance during transcription elongation; maintenance of chromatin integrity during transcription elongation by RNAPII; maintenance of transcriptionally active chromatin during transcription elongation; transcription elongation coupled chromatin remodeling; transcriptional elongation-coupled chromatin remodeling
Parent terms: is a chromatin remodeling; part of transcription elongation by RNA polymerase II
